ZFR (Homo sapiens): relations recorded in MSigDB transcription factor motif sets

ZFR has its expression controlled by E4F1; JUN; NFE2L1; STAT5A; TCF3.